Organism: Homo sapiens
Source: miEAA, miRTarBase mature

microRNAs (59):
hsa-miR-5047, hsa-miR-548aa, hsa-miR-548t-3p, hsa-miR-147a, hsa-miR-25-3p, hsa-miR-17-5p, hsa-miR-3609, hsa-miR-93-5p, hsa-miR-4524b-5p, hsa-miR-519c-3p, hsa-miR-503-5p, hsa-miR-103a-3p, hsa-miR-6500-3p, hsa-miR-646, hsa-miR-1257, hsa-miR-215-5p, hsa-miR-4799-5p, hsa-miR-106a-5p, hsa-miR-107, hsa-miR-519b-3p, hsa-miR-424-5p, hsa-miR-548ay-3p, hsa-miR-3163, hsa-miR-548ap-3p, hsa-miR-3121-3p,
hsa-miR-519d-3p, hsa-miR-548as-3p, hsa-miR-4796-3p, hsa-miR-526b-3p, hsa-miR-4524a-5p, hsa-miR-16-5p, hsa-miR-7157-5p, hsa-miR-15a-5p, hsa-miR-20a-5p, hsa-miR-548at-3p, hsa-miR-519a-3p, hsa-miR-6874-3p, hsa-miR-581, hsa-miR-3168, hsa-miR-195-5p, hsa-miR-148b-5p, hsa-miR-106b-5p, hsa-miR-192-5p, hsa-miR-340-5p, hsa-miR-7156-3p, hsa-miR-1301-3p, hsa-miR-20b-5p, hsa-miR-183-3p, hsa-miR-6818-5p, hsa-miR-4310,
hsa-miR-373-3p, hsa-miR-497-5p, hsa-miR-4744, hsa-miR-548ah-5p, hsa-miR-4509, hsa-miR-6838-5p, hsa-miR-5584-3p, hsa-miR-15b-5p, hsa-miR-4660

microRNA set: KIF23
